Organism: Rattus norvegicus
Source: Gene Ontology annotations
Aspect: biological process
Evidence codes: IBA biological aspect of ancestor; IEA electronic annotation

Genes annotated directly (2):
- Dnajc2 (DnaJ heat shock protein family (Hsp40) member C2): involved in, IEA; IBA
- Telo2 (telomere maintenance 2): involved in, IBA

GO term: 'de novo' cotranslational protein folding
The process of assisting in the correct noncovalent assembly of the ribosome-bound nascent chains of a multidomain protein whilst other parts of the protein are still being translated.
Identifier: GO:0051083
Synonyms: 'de novo' co-translational protein folding; multidomain protein assembly; nascent polypeptide association
Parent terms: is a 'de novo' protein folding
